protein localization to plasma membrane
Nakaseomyces glabratus CBS 138, Gene Ontology annotations

A process in which a protein is transported to, or maintained in, a specific location in the plasma membrane.

Identifier: GO:0072659
Parent terms: is a protein localization to membrane; is a protein localization to cell periphery
Child terms with annotated genes: Golgi to plasma membrane protein transport (3); endosome to plasma membrane protein transport (2)
Aspect: biological process
Evidence codes: IEA electronic annotation

Genes annotated directly (1):
- RAS1 (Ras family GTPase RAS1): acts upstream of or within, IEA

Further genes annotated to more specific terms (5):
- CAGL0I03102g
- CAGL0A02629g
- CAGL0I09218g
- CAGL0M05027g
- APS1 (Aps1p)
